RNA polymerase II transcriptional preinitiation complex assembly (GO:0051123)
Drosophila melanogaster, FlyEnrichr library GO Biological Process 2018

Set type: genes annotated to a Gene Ontology biological process

Genes (12):
- Taf2 (TBP-associated factor 2)
- M1BP (Motif 1 Binding Protein)
- Tbp (TATA binding protein)
- MED6 (Mediator complex subunit 6)
- TfIIA-S-2 (TfIIA-S-2)
- Taf7 (TBP-associated factor 7)
- mia (meiosis I arrest)
- Taf12 (TBP-associated factor 12)
- Taf6 (TBP-associated factor 6)
- Taf1 (TBP-associated factor 1)
- Taf11 (TBP-associated factor 11)
- TfIIA-S (Transcription-factor-IIA-S)
